Transcription factor: ZNF790 (zinc finger protein 790)
Species: Homo sapiens
Database: ChEA3 tissue library, retina
Content: genes co-expressed with the factor in samples of this tissue

Co-expressed genes (300):
ZNF570 ZNF136 ZFP14 ZNF573 ZNF253 ZNF569 ZNF780B ZNF264 ZNF555 ZNF433 ZNF14 BRWD1 ZNF491 ZNF737 CTD-2245F17.3 ZNF626 ZNF529 ZNF880 ZNF461 ZNF607 ZNF791 ZNF350 DYRK1A ZNF568 ZNF227
RGPD6 TAF1 ZNF254 ZNF615 ZNF792 ZNF181 ZNF699 WNK3 ZNF649 ZFP30 ZNF160 ZNF614 TRAPPC8 ZNF841 TMEM170A ZNF260 ZNF543 ZNF329 NRIP1 ZNF418 KDM6A GOSR1 ZNF24 ZNF700 ZNF709
PCMTD2 ZNF420 SLC12A6 KRABD2 NLK ZNF708 BRWD3 RP11-255H23.2 SERINC1 LRRC37A2 ZNF540 ZNF844 DZIP3 ZNF43 ZNF271P ZNF763 ZNF616 ZNF283 ZNF234 ZNF772 MTMR3 ZNF382 ZNF624 ZNF625 CHD6
ZNF417 ZNF567 ZNF507 ARIH1 ZNF549 BCLAF3 EPB41L5 MORC3 BACH1 HYCC2 XIAP ITSN1 ZNF652 ZNF230 ZNF606 TMED8 WDR7 PIAS1 ZNF112 ZNF836 RELCH CHD2 LONP2 ZNF776 HACE1
CCSAP STXBP4 MINDY2 SUZ12P1 NFATC3 ZNF594 SENP2 ANKRD12 MSI2 ARID4A LRRC37B ZNF536 LYST ESCO1 MYO9A ZNF132 RHOT1 CLCN3 PPIG ZNF701 STAG2 IGSF11 ZNF717 CAPN7 ZNF30
ATF7IP2 KLHL15 TTBK2 ATRX ZNF564 AFTPH ZNF155 DENND4A CHIC1 TLK2 SEC62 TAOK1 TTC3 PEX11A KDM4C ZNF578 ZNF91 ANKRD46 JMY FSTL5 ACOX1 BBS2 ZNF180 ZNF609 ZNF780A
LRRC8B WDR31 C22orf39 FAM161A RORA PPM1D HELZ INTS2 ZNF546 POLI RBM11 PRPSAP2 HOOK1 GLCE FSD1L PRKD3 CREBRF KLHL24 CLPX CEP95 ZNF226 CTD-2666L21.1 VPS54 ZNF577 SPATA7
WBP2NL C21orf91 PIK3C3 CADM1 TMX4 FAM171B DRC3 CBFA2T2 MED13 CTC-412M14.5 ZNF544 SAMD5 PPM1B CROT SYNRG ZNF808 CRX STXBP3 KLHL28 ZDBF2 RICTOR FBXL20 ZBTB6 MAP3K1 PNMA8A
ZNF534 GPM6B ZNF587 GCNT1P1 MGA ARHGAP12 LARGE1 DNAL1 MFSD8 STRBP TADA2A MPP4 HSDL1 ZNF134 EPCIP DNAJB14 GDPD1 CCDC66 KDM5B MAP4K3 ZNF334 BTBD8 LSM14A PTPN13 LRRC37BP1
TTLL7 ABCA10 IFT172 YPEL2 SPAG16 USP32 ZFP1 RSBN1L MTMR8 CADM2 TXNDC16 LRRC37A16P PJA2 RAB39B RALGAPA1 ZNF613 TARS3 CEP44 AC074141.3 UBE2W PGGT1B SPATA6 KLHDC1 TSLIG2 RP11-849F2.7
MOSMO ATP7A IMPG2 TMEM67 RASGRF2 HAPSTR1 SPAG9 USP10 KDM3B LRIG2 RNF170 CHD9 CECR2 PDC ZNF778 ZNF663P ABCA5 ZNF287 ZNF8 CC2D2A AKTIP USP16 RBSN ZNF443 USP30
SCAMP1 RP1 AKAP9 RMND5A RGPD2 NAP1L3 ZBTB43 BBS9 PDE4DIP FSBP SAMSN1 LRRC37A3 SOCS7 ZNF331 ZMYM6 PITPNC1 PANK2 TRIM36 ZNF586 ZNF781 PPM1A EML5 ARL6 BSPH1 ACBD5
